Organism: Mus musculus (genes given as human orthologs)
Source: Harmonizome dataset Allen Brain Atlas Adult Mouse Brain Tissue Gene Expression Profiles
Set type: tissue
Association: gene-tissue associations by differential expression of gene across tissues
Measurement: gene expression by in situ hybridization

High expression (799):
PODNL1, PGAM5, UIMC1, PIM2, URI1, NPM2, LLGL2, GORASP1, LIMA1, AFDN, ECD, HMCES, NDEL1, HNRNPUL2, MDFIC, ZNF236, COPZ2, DR1, TAF9, MMADHC, ASGR1, CDH2, CPPED1, RSPO2, MAP2K4,
MYCT1, GTF2H4, ANKEF1, CD44, CBY3, RNF10, VPS26A, MACO1, PDE4A, SBDS, ANXA7, TMEM247, TCEAL6, NPPC, CNPY3, SLC4A10, PRPF39, PURB, PSMD3, NR4A2, ARFGAP3, TVP23B, MAPK14, MYL6, UTP14A,
BNIP3L, PHF10, C8orf34, DPM2, GTF3C1, IFT38, PCLAF, GMIP, MSTN, TBCCD1, EFL1, TMEM38A, POU2AF3, GPR61, SRP14, SFXN3, AKIRIN1, RCVRN, PIK3AP1, CCDC148, TIMM8B, TNNT3, USP7, C1orf116, NUDT14,
MUCL3, HOOK2, USP13, HSH2D, ARID4B, CNRIP1, TRPC5, DNASE2B, MAPK7, GSK3B, WASHC3, A1CF, ATP5F1D, CD40, NLGN2, TOPORS, JAG2, ARFIP2, GRM2, RXFP1, ROS1, DDX51, SLC35A4, RBFOX2, CNBD2,
LACC1, SLC52A2, UBIAD1, EEIG1, SUGCT, METRNL, SP7, ZNF648, LYSMD4, LHX2, MOB1A, CHRD, CDH20, CNEP1R1, ANKRD26, NOTUM, GJB2, PPP4R3B, FCMR, PPP1R15B, BNIP1, EMC4, TRPS1, CREB3, CTDP1,
BMAL2, BOP1, ENOPH1, FEM1A, NCKAP1, CFAP52, EPHA3, COA5, FAM149B1, RNFT2, MPV17, CDC25B, PCK2, MYO9B, IL27, PXDN, MTFP1, SLC3A2, PRLHR, FAM124A, TRIM38, SAMD4B, CDCA2, CTSG, AFG3L2,
APEX1, PSPH, TRPM8, YPEL1, TM9SF3, STX11, COBLL1, RHBDF1, ZMAT2, LRFN4, UBE2Q1, GSTM2, ARF1, SLC17A4, KDELR1, PRPF6, CD40LG, LUZP2, PTPN23, LHFPL1, BIRC7, SMARCA2, PODN, DSC3, TSPAN13,
RARG, NEIL3, MED24, SIGLEC10, SEC16A, TPD52, PTGES3L, ATP5IF1, FETUB, CAMK1, ADAM7, GIMAP4, DNAH5, KRT82, ACTR1B, OCRL, LRWD1, SKIC8, ZNF319, KRI1, OLA1, CCDC39, ZBTB10, LRRC2, PTRH2,
CCN3, IGFBPL1, VSIG8, TMEM44, SNX10, USP10, EPHA5, PRDM10, FIMP1, GMPR2, LETM2, DDX54, DDHD2, PHYHIPL, NUCKS1, ABCA8, LACTB, SLC35A1, RASAL1, UBL4B, PXMP2, FTSJ3, TRIM56, DPCD, BCDIN3D,
XPOT, HORMAD2, SLC25A36, PTPN6, SERPINI1, PARD3B, LNX2, ROGDI, GNA12, EFR3A, PRR23A, APBB1IP, RXRB, ATG12, PSMD2, NEDD8, ZC3H11A, PBX2, SLC8A1, WDSUB1, SRARP, KCTD14, DIS3L2, SOX6, CPT1C,
CEP95, PLXDC2, MRPL55, PTCRA, TUBA1B, YME1L1, SERPINB4, NUB1, DDX42, MRPL57, HSPBP1, MYH11, ACOT1, AVPR2, MVP, CBX3, ADCY8, TOB1, RNF181, KCNN4, FERD3L, TMEM121B, DUSP4, HIC1, PTH2R,
NOL10, USP1, HAUS2, PRSS22, CEP170B, BCL2L11, OGA, PGM2L1, SEC22A, DHDH, TRARG1, PDE11A, GALNT18, C16orf96, PRNP, ENTREP2, ASTL, P2RY6, HOXC13, CCDC169, CREB3L4, TMEM255B, TFDP1, IL1RAPL2, WDR18,
MICU2, EHHADH, ARSB, TBC1D19, FBXO45, DIO3, SLC27A5, ADGRA1, EPS8L3, DRP2, EMC2, SENP8, PTPRG, TRPV6, ANAPC16, FSD2, LILRB3, CTRB2, NOAZFP, FBXL6, IDH3A, CASP3, SBF1, ATG10, HHIPL2,
XRCC6, CLDN9, ATP10A, EXOSC6, SLC9A4, DDX10, CYB561, GPR21, CNTNAP3, LARS1, RPH3AL, GRIK3, CENPH, PLCH1, ST3GAL5, CD300LB, ZNF280B, ZSWIM8, C5, PRKAA2, AASDH, POC1A, DSTYK, TOGARAM2, GSTK1,
PSMD11, KIF27, FANCG, API5, PDK1, DHX36, PIGW, MDH1, LRRN4, FBF1, BRD9, MSC, CLDN6, ENTR1, CCNY, ZNF512B, KIF2A, SNX5, WARS1, ATAD1, ANKRD46, BARX2, ZC3H12A, MED30, PTX3,
PCNX4, PPP2CA, MPP2, DOHH, EIF3G, DPPA2, ZC3H14, AGBL4, GCC2, NTSR1, MINDY2, GATB, USP15, HTR1A, XPO7, STAG1, LCLAT1, RADX, TMEM245, ODAPH, NFATC4, MTA1, ERICH3, CHMP1A, GPKOW,
PHYHIP, NUAK1, KLF5, DCBLD2, DCC, FLVCR1, FBRS, MDP1, MAN2B1, LRRIQ1, DSC1, ADGRG2, LMBRD2, PPP1R3B, SELENOT, GLOD4, ATP6V0D2, MAPK8, NME4, EDAR, FBXL5, CLINT1, NAA15, TGFBRAP1, MAP10,
ANKZF1, ZC3H18, SLC51B, L3MBTL3, WARS2, YJU2, POLA2, FHIP1B, ZNF428, IFT22, SREBF2, RGS3, GPD2, RNF25, LTF, XKR5, FOXN2, GINS3, ZBTB26, TPM3, RBFA, MSL2, SPMIP8, FNDC4, PTEN,
TMEM177, NCOA2, UCHL5, CCDC73, MCEMP1, TMEM144, DIMT1, TEX38, CENPB, FSTL3, RPL3L, TIMM44, ALG3, CHEK1, ZNF239, MED20, FYB2, VAMP4, SPRY1, LYAR, CKAP2, CDK5RAP3, SHMT1, SLC34A3, SKIC3,
KLHL42, BKGD, ORC4, APH1A, ERCC4, BTAF1, SAA1, ATP5MK, WDR13, CXXC4, SNX12, H2AC25, TXNDC15, FBXO41, CTPS2, TENM4, BEND7, FKBP14, PTPRK, CD207, ACVR2A, IL2RG, OSBP, RIPOR2, TBC1D7,
PCDHB14, CD2BP2, DGLUCY, LAMTOR1, SLC6A17, C11orf58, RAB4B, DSN1, ADGRA3, STAMBP, ZNF281, ENSA, MYOG, SERTM1, CAND1, CBLN4, TAFA2, TBL1X, SUPT5H, SSTR1, ALAS1, GLIS1, EIF2AK4, OGFOD1, HSPA1L,
CDH10, MYH3, KLHDC2, BRI3, DNAJB12, SMARCE1, TEX264, CENPT, PRKCZ, HS6ST3, RAB43, DYM, DNAAF6, YIPF3, RIOX2, PURG, PRKRIP1, MPG, TTLL1, MDC1, FH, CHCHD6, RSPH6A, GABPB2, BCL9,
PTPRN2, GID8, PRRC2B, C6orf141, TIPE3, PLPBP, RSF1, MMP3, FOXF2, HM13, MZB1, TGFB3, TARM1, THRA, UBN1, ETS1, RBCK1, EXPH5, HERC2, STRA8, C1orf115, USH1C, LMBRD1, GARIN1B, HSD3B1,
CYRIB, MAP2K1, ING4, JAZF1, RIBC2, ACP3, DNAJC28, IP6K3, FAM90A1, KANSL1L, CSTF3, PRPF38A, LARP1, CCDC182, ALDH1L2, ARMH3, TUSC1, FBXO22, GON4L, CYP8B1, DCAF12, PAWR, SLC38A7, GABRA5, CELF4,
KPNB1, ERF, ITIH1, PNLIPRP1, HERC4, ENY2, PACS1, FOXD3, SIRT3, ZNF697, MRPL40, GOLM2, SOBP, ECI1, TCEAL5, SH3BP1, SH3BP4, OSBPL10, SPRED3, XKR7, SLC9A2, C1orf74, ZNF366, EFHB, PALM2AKAP2,
RGS7BP, WWTR1, SIGLEC9, AKAP11, BMP4, ZNF879, GDF5, DZIP1L, FZR1, MINDY4, COL7A1, PLXND1, CASP7, DLGAP4, TEX26, ARL11, IRF2BP1, ANGPT1, CCDC146, ROM1, C1QTNF4, SOCS2, SIX1, DHX37, NT5M,
TMC6, PCIF1, SLC6A7, FAM81A, RRP12, MEA1, MYH14, FNDC3A, SPOUT1, GPI, CLCN2, NFIX, NYAP1, ERICH6, ECSCR, CEP152, CIMAP1D, OFD1, OXR1, L3MBTL1, SEC14L2, FGD2, CHURC1, CRACR2B, WDR1,
SLC26A2, STK40, TMEM154, STRC, ARHGEF28, CLHC1, TMEM68, CFAP53, ATP13A3, CALHM4, GNPTAB, NIBAN1, LRRC8B, MED10, SLC30A1, ABHD6, LRRC32, PTGIS, ZFP92, ENDOV, DSTN, CPNE6, DOCK3, STUB1, UBXN2B,
VMO1, SSNA1, SLC34A2, NFKBID, FMO4, RRP7A, TWSG1, ADNP2, SLC25A16, FDXR, SRPX, HOXD1, PEX11A, PADI6, TCF4, CCDC22, SPINK5, NOL11, DZIP3, STARD7, C1QTNF9B, ZNF282, BMP3, OAZ3, LRRTM1,
USP30, MALSU1, PDZD11, CAV2, PARP3, SLC19A3, DGKK, THOC3, GAPDHS, ZNF446, SLAMF1, CAPN15, GEMIN8, CCDC191, NLN, HSD17B10, KPNA6, DCAF7, QPCT, CCDC59, TMEM170A, ATG4C, EGR2, HOXB3, SLC1A2,
UGT1A3, CCT2, CD6, REPS2, YKT6, IL16, ANKRD42, RAPGEF4, LZTS1, OTUB2, OTOL1, SRBD1, MTR, USP53, NTF3, ARHGEF9, GOT2, LCN12, CIT, FXYD5, POMK, SRMS, B3GAT1, MLEC, GRPR,
IL13, RCOR1, TTYH3, RPS19BP1, ARSA, CCN2, FBXL21P, CEP250, ADCK2, FGF2, H1-0, RNF130, OSGIN2, DCAF5, CALML5, PIGA, BBIP1, NXNL1, INIP, SPATA2L, SHTN1, ZHX3, RTN1, CNNM4

Low expression (777):
DBNDD2, FXYD4, H3C8, ARRDC5, UBXN2A, CDKN3, ASB1, OR13G1, PKNOX1, NINJ2, FAM169A, BCL2L1, DYNLT2B, C11orf65, FHIP2A, C14orf119, PRC1, DDX19B, PLD5, ZYG11A, NPAS4, GADD45B, TEDDM1, PLIN4, FAM3B,
SPTSSA, UPK3BL1, SCG2, ATRAID, AVIL, RECQL5, CD82, GOLGB1, PLP2, UBE2Z, PHACTR3, HOXB4, LIMS2, OR6F1, TOMM20, ASB9, VMP1, SLC1A7, LIN7C, SUFU, CPSF1, CLEC14A, TRMU, H2BC4, MSANTD3,
GMNN, MAP6D1, LINGO4, TMC7, ZNF205, NPHS1, MRPS15, CCDC185, GALE, VWF, ADGRE5, ZNF276, NRIP2, PSMG2, GLP1R, CCNDBP1, RTL8C, EIF4G1, MEI4, SPESP1, REG1B, CTRL, MKRN2OS, SIGLEC8, ADGB,
FRYL, HADHA, DCLRE1B, OR2AG1, SPAG7, WDFY4, ZSCAN12, ITGB1, SMAD9, HAPLN2, GSX1, GRIP2, PNMA3, KCNE3, KIZ, FRS3, PHB2, CAB39, CD248, KMT5A, TGM6, SRPK3, BICRA, FCHSD1, RGS7,
PFN3, MYO1D, CACNA1C, UCK2, GIP, RAB11A, DLAT, EGR4, ARHGEF1, COL11A1, OR5AR1, ACYP2, LPIN1, RASL11A, CLEC10A, UTS2, LSAMP, TSR2, FOXD4, COA8, DHRS13, RASSF8, CCL11, FGF8, ERMP1,
LZIC, RRM2B, TRPM7, SCRN2, RPL14, TRIM50, DENND2B, RAB21, KLC1, ATP1B3, MAB21L4, PER3, SCRT2, PLCD4, GPAT3, KRTDAP, PNP, JAK3, SNX14, SLC27A4, CLEC4M, CHD4, DNMT3B, DCSTAMP, ADD1,
PPP4R1, BBC3, DOCK8, TNS2, FLT1, LCOR, SLC39A13, RSPO1, SPATA33, DHDDS, PCDHB2, MBNL2, TXNDC8, NOG, KIF17, MARCHF3, ATP5PB, RAD9A, ARHGAP21, POP7, CELSR3, SAT1, ORMDL1, NCOA7, GPRC6A,
CEP164, NT5C3A, GLB1L, MUSK, KANK1, MOGS, RARRES2, MYL12B, PKN2, DYNC1H1, ABHD4, NEFL, BPNT2, ZNF605, DDC, MSI1, CSRP2, ARL3, IL40, KLF15, SSRP1, MCMDC2, PTX4, RTL3, RBM48,
LRCOL1, MNS1, DDR1, ADAMTS10, PSEN1, TRNT1, PRDX5, ZNF579, ODAD1, LONP2, PLOD1, PARVB, PHEX, BUB1B, IL1B, LAMP2, CDH5, GSTZ1, ARHGAP35, TIMM29, FOXJ1, EFHC2, CLIC4, OASL, ARL9,
KLF7, AP2A1, SERINC5, EPPIN, ZNF507, SLC16A8, BANF1, PDHB, ID1, GPX1, TMX3, ZMYM5, MST1, ENPEP, ANTKMT, PIK3CA, LRRC20, MRPL20, SLC25A13, ZNRF4, EXOC3L2, SLC5A8, MARCHF8, FBXO3, COL15A1,
RBM5, ITM2A, RAB31, VAT1, DRAXIN, FAM209B, TMCO1, TRIAP1, TMEM39A, TCP11X2, RND2, CHMP4C, RAB8A, SNRNP48, ELOVL4, CSDC2, RBL2, GNB3, OSER1, R3HDML, OSMR, CFAP126, SLC26A3, SH2D6, ANXA1,
ABCD3, STOML2, F11, CYCS, SLC35A3, STX2, C6orf118, ZSWIM5, OR1B1, SLC38A10, AMTN, UQCRC2, ADAMTS5, ACTR5, DNAJC5B, TSPAN7, IQCJ, ZNF23, SMIM14, STRA13, GEMIN6, ALDH1A2, RAD51D, ITGAL, AUH,
SV2A, DCST1, TBX2, SKP1, FKBP9, DLEC1, AKNA, RIT1, ATG2B, PFDN5, PPP1R27, DNAJC11, LOC100129924, IL36B, NHERF2, ADGRF4, SEPTIN4, ENPP4, PARP12, KLHL32, NOL12, OR52H1, PTAR1, SNX3, SRD5A2,
RAB13, CAPZB, RTRAF, FASTKD3, GEM, AHR, IDH2, PRPSAP2, TULP3, MYO15A, MYO10, ACBD3, TRAPPC11, TPCN2, NOVA1, EOGT, PTTG1IP, PAPPA2, SLC4A9, RIC8B, GNG3, CHRNA3, TPMT, UFC1, HADHB,
CFH, SHLD1, KANK3, NPEPL1, TDRD1, EPRS1, GIGYF2, NDUFA1, GP2, ARL2BP, MOSMO, IL4I1, USP39, NFYC, SLC30A9, EN1, SORBS3, WBP1, ERG, DNM3, PLEKHH2, PIK3CG, NCOA4, HABP4, RCAN2,
GGA2, ARHGAP36, SNRPA1, TCHP, ZFHX4, RNF113A, SERPINB7, NDE1, RAB5A, KRT31, MMGT1, PRDM11, RHOBTB3, BMP6, FAM234B, PADI2, CCP110, TMEM41B, ABCA2, ZNF687, SNRPN, OR1J1, DNMT3A, MAP7, EEF2KMT,
DCP1B, SMARCAL1, CEACAM19, RGS5, RPE65, TMBIM1, HDAC8, OSBPL9, TCIRG1, GABRG1, TJP1, TRIP4, KLRD1, EOMES, CALCRL, CFAP95, COL11A2, KPNA7, MIDEAS, NFAT5, ZFHX3, MRPL1, MMEL1, DTD1, PSAT1,
GK2, LARGE2, SLC35F2, COL12A1, PUF60, ACTR1A, PRLR, PAPLN, SGO2, RIIAD1, ABCA4, OR10C1, BTBD1, MYOM2, SCN10A, TMPRSS11A, DAAM1, ANKFN1, TAFA4, MYH10, IMPDH1, NR1H2, FCAMR, OR7A17, PROM1,
ZNF516, PRSS21, SALL4, GRAP, SRP72, KLF2, PIKFYVE, ITIH5, FGF18, GSTP1, HTT, TNFAIP6, SCAMP1, LTBP3, PHF2, NUP93, ZNF692, ZBTB1, KAT2B, RNF216, GPR65, SLAIN1, SNRNP35, SLC35E4, ITGAV,
ISCU, CHRNE, NDUFAF8, MPST, MROH7, ZIC3, TARS2, UGT3A1, TTC16, GRK5, PHACTR4, BCL2, LINGO3, OTP, KLK6, DLL1, IER3IP1, RBM27, ALDH1L1, NUDT4, MUM1, SFI1, ETNK1, TTC39A, KLHL31,
TSPAN17, PHB1, SMG9, MITF, MYD88, ZNF454, MARK4, ATPAF2, LDB1, ESD, ISL1, SLC7A10, THADA, RMI1, RPS26, DYNC2I1, FAM114A2, PCDHA9, KLF1, COX4I1, STAG2, SPRYD7, OR51T1, MED4, ITPK1,
PLAAT1, GPR75, ZC3H6, CTNNAL1, PLEKHG6, CACNG4, FBXO24, KBTBD3, GPANK1, STON2, PNN, ING1, AHCY, CCDC82, ISL2, RPL5, ALMS1, TPRG1L, RNF8, IFNB1, LRP2BP, TTYH2, TUBGCP3, UBXN7, NAV1,
NAA25, CD93, RNF103, FAM221B, ABCC4, MOBP, UVSSA, PDYN, PLCE1, GPHA2, PSTPIP2, SYDE1, TMEM184B, EPAS1, ARHGEF40, SPSB1, CERS4, MED28, CLEC5A, FAR1, FST, TARBP2, DNMT1, RDX, TXLNG,
TOP2A, ACRV1, PRIM1, MXRA8, NUP160, NRG3, ERICH1, NEU4, PAPPA, TNFSF14, SEC24C, CYP27A1, CEP63, CLCF1, DNAH1, COX19, ANGPT4, TMEM250, RPL8, SIPA1L2, HES2, AVPI1, ADAMTS1, ZBTB12, PCGF6,
TM4SF1, ALX1, AFAP1L1, PIGP, TSLIG3B, RAG2, AHNAK, MXD3, GAL3ST1, TDRD7, DNAJC15, KCTD10, HAUS1, RPL24, KIF13A, MMP1, ANKMY1, ZNF251, CACUL1, SLC5A9, TMEM243, NFATC1, ZNF775, FCHSD2, AVP,
SHOX2, COPA, C14orf39, SLC9A8, RPL13A, RMP64, S100A3, NBR1, SYMPK, UBAP2, PAPSS1, OLIG1, RPS14, GPR37L1, PLCB4, SLC30A10, UBE2J1, CHAT, MTHFR, OOSP2, BMF, RNF133, CD14, UBE2O, PITX1,
ZAN, TMOD1, CASR, CYP2S1, PCOLCE, PTGDR2, SAMHD1, C16orf78, SOX10, LRRC36, CMPK2, E2F6, SRD5A1, TREML2, MTOR, TRIM14, RPL4, SNUPN, DIAPH3, ENPP2, HFM1, TTC27, DNAJC18, BMX, SMAD1,
FABP4, SERTAD4, INTS1, CORO1C, SLC9A1, PRCC, SFR1, HEPACAM2, HPN, S100A6, CTC1, B3GALT5, ENKUR, OR6S1, RPL6, SYK, NSDHL, ZBTB5, OR10J5, SPIC, CENPP, ITPKB, CFAP263, TTPA, PIR,
ATP1A4, UBE2V1, IAH1, PEX6, DNAAF19, ATPSCKMT, RAP2C, C5orf15, ATP1B1, GML, OR8I2, ZFX, DNAH12, RP1, CEP43, ITIH2, CPT1A, SMARCD3, LPAR1, INKA1, TEX46, ANGPTL6, CGAS, HAND1, DERL3,
KCNK16, ABCC10, ZNF592, FIGN, TROAP, IMPG2, FSIP2, PLEKHA8, LPAR6, KCNJ10, DENND4B, SLC34A1, CDCP1, HILPDA, ZSCAN29, ZNF827, NPC2, UBXN10, DRD2, ZC4H2, LOC100132146, MRPS9, EVA1A, ATP23, LGI3,
CLUH, RARS1, ADGRF5, LEPROT, PIGS, TRPM3, SVIL, CYP2J2, SS18L2, GTF3C6, H2AZ1, DOCK10, KCTD15, CSRP1, P2RX6, METTL16, ADCYAP1, HIRIP3, TMEM52, CTSW, SHOC1, BBS5, LY6D, OR2B11, BLVRA,
HOXB2, RASSF9

Set: entorhinal cortex
The entorhinal cortex (EC) is an important memory center in the brain. In rodents, the EC is located at the caudal end of the temporal lobe. In primates it is located at the rostral end of the temporal lobe and stretches dorsolaterally. It is usually divided into medial and lateral regions with three bands with distinct properties and connectivity running perpendicular across the whole area. (BRENDA Tissue and Enzyme Source Ontology, BTO_0004345)
